# Monocyte-derived dendritic cell, Central nervous system

Organism: Mus musculus
Source: CellMarker 2.0
Tissue: Central nervous system
Condition: normal

Marker genes (1):
- H2‐Aa: experiment (PMID 35051311)

Cell Ontology: CL:0011031
Papers: A spatial and cellular distribution of rabies virus infection in the mouse brain revealed by fMOST and single-cell RNA sequencing. Clinical and translational medicine 2022 (PMID 35051311)
